Human parvovirus B19 strain HV: curated Gene Ontology annotations
Source: UniProt-GOA
Evidence codes: EXP inferred from experiment; IDA direct assay; ISS sequence or structural similarity

clathrin-dependent endocytosis of virus by host cell (biological process, GO:0075512)
- vp (Minor capsid protein VP1): involved in, IDA PMID:22718826

receptor-mediated virion attachment to host cell (biological process, GO:0046813)
- vp: involved in, IDA PMID:8211117; involved in, IDA PMID:26927158

rolling hairpin viral DNA replication (biological process, GO:0039685)
- NS1 (Initiator protein NS1): involved in, IDA PMID:24418564

symbiont-mediated activation of host apoptosis (biological process, GO:0052151)
- NS1: involved in, IDA PMID:9525624

symbiont-mediated arrest of host cell cycle during G2/M transition (biological process, GO:0039592)
- NS1: involved in, IDA PMID:24049177; involved in, IDA PMID:20890043

symbiont-mediated perturbation of host transcription (biological process, GO:0052026)
- NS1: involved in, IDA PMID:11853402; involved in, IDA PMID:15518826

viral penetration into host nucleus (biological process, GO:0075732)
- vp: involved in, IDA PMID:22718826

A2-type glycerophospholipase activity (molecular function, GO:0004623)
- vp: enables, IDA PMID:11702787; enables, EXP PMID:23596524

ATP hydrolysis activity (molecular function, GO:0016887)
- NS1: enables, EXP PMID:11853402

endonuclease activity (molecular function, GO:0004519)
- NS1: enables, IDA PMID:27809499

host cell cytoplasm (cellular component, GO:0030430)
- 11K (Host-modulation protein 11K): located in, IDA PMID:19861680; located in, EXP PMID:30282717

host cell nucleus (cellular component, GO:0042025)
- vp: located in, IDA PMID:22718826; located in, EXP PMID:12620794
- NS1: located in, IDA PMID:20890043; located in, ISS

viral capsid (cellular component, GO:0019028)
- vp: located in, IDA PMID:15289612
